# protein ADP-ribosyltransferase-substrate adaptor activity

Organism: Sus scrofa
Source: Gene Ontology annotations
Aspect: molecular function
Evidence codes: IEA electronic annotation

An enzyme-substrate adaptor that bings together a protein ADP-ribosyl transferase and its substrate.

Genes annotated directly: enables, IEA (4):
- DTX3L (deltex E3 ubiquitin ligase 3L)
- HPF1 (histone PARylation factor 1)
- NMNAT1 (nicotinamide nucleotide adenylyltransferase 1)
- NMNAT2 (nicotinamide nucleotide adenylyltransferase 2)

Identifier: GO:0140768
Parent terms: is a enzyme-substrate adaptor activity
